DisGeNET Gene-Disease Associations
Organism: Homo sapiens
Source: Harmonizome
Gene-disease associations sourced from curated repositories, GWAS catalogues, animal models and the scientific literature

COL11A1, COL9A1 (Irregular Distal Femoral Epiphysis; Anomaly of the contour of the Distal epiphysis of femur such that its normally smooth appearance is irregular. (Human Phenotype Ontology, HP_0006407))
NBEAL1 (Larva Migrans, Cutaneous)
HSD17B4 (Deficiency Of Enoyl-Coa Hydratase)
ACE, CCL21, PLXNA2 (Serpiginous Choroiditis)
FOXO3, GTF2I, TP53, XPO1 (Thymic Epithelial Tumor)
PTGS2, SCD (Myopathic Ophthalmopathy)
COX8A, NPHP1 (Pontine Tegmental Cap Dysplasia)
CRTC1, EGFR, FOXM1, MAML2 (Mucoepidermoid Carcinoma Of Lung)
ARSA (Intraoperative Hypertension)
AVPR2, F11, FGF23, PTCRA (Intermediate Atypical Prostate Carcinoma)
ABCC9, CSRP3 (Impaired Myocardial Contractility)
SHPK (Deficiency Of Sedoheptulokinase)
CNTN2, CNTNAP2, HINT1, LGI1 (Acquired Neuromyotonia)
MANBA, SGSH (Beta-Mannosidosis; A lysosomal storage disease that has_material_basis_in deficiency of the beta-A-manosidase enzyme resulting in the disruption of N-linked glycoprotein oligosaccharide catabolism. (Human Disease Ontology, DOID_3633))
CRP, ZFTRAF1 (Symptomatic Irreversible Pulpitis)
FBXO48, FBXO7 (Pyramidal Disease)
CBFA2T3, RARA, RUNX1, RUNX1T1 (Acute Myeloblastic Leukemia With T(8;21))
DPYSL5 (Paraneoplastic Optic Neuropathy)
MACROH2A1, PITX1 (Synostosis, Carpal, With Dysplastic Elbow Joints And Brachydactyly)
AKT1, BGN, MMP1 (Light Chain Disease)
ZNF141 (Broad Phalanges Of The 5Th Finger)
CLU, FGF23, MEPE, PHEX, SLC34A1 (Oncogenic Hypophosphataemic Osteomalacia)
ATP2A2 (Acantholytic Dyskeratotic Epidermal Nevus)
MSH2 (Sporadic Gastric Adenocarcinoma)
ADH1B, ALDH2, IGF1, IGF1R, IGF2 (Alcoholic Neuropathy)
LIAS (Brazilian Purpuric Fever)
HSP90AA1, NR3C1 (Primary Cortisol Resistance)
ABCC8 (Factitious Hypoglycemia)
AMBN, NOTCH1 (Squamous Odontogenic Tumor)
IL1RN, TARS1 (Myositis, Focal)
